# Silver-Russell Syndrome 5

Organism: Homo sapiens
Source: Rat Genome Database disease ontology annotations
Evidence codes: IAGP association of genotype and phenotype

Silver-Russell syndrome caused by heterozygous mutation in the HMGA2 gene on chromosome 12q14.

Genes annotated directly (1):
- HMGA2 (high mobility group AT-hook 2): IAGP from ClinVar; IAGP from OMIM; IAGP from ClinVar PMID:25741868

Identifier: DOID:9007453
Synonyms: Silver-Russell 5; SRS5
Parent terms: is a Silver-Russell syndrome
